Organism: Homo sapiens
Source: Harmonizome dataset HMDB Metabolites of Enzymes
Set type: metabolite
Association: protein-metabolite associations by manual literature curation
Measurement: association by literature curation

Genes (34):
- APOA1 (apolipoprotein A1)
- APOA4 (apolipoprotein A4)
- APOA5 (apolipoprotein A5)
- APOB (apolipoprotein B)
- APOC3 (apolipoprotein C3)
- APOE (apolipoprotein E)
- CD36 (CD36 molecule (CD36 blood group))
- CEL (carboxyl ester lipase)
- CES1 (carboxylesterase 1)
- CETP (cholesteryl ester transfer protein)
- CPT1A (carnitine palmitoyltransferase 1A)
- CPT1B (carnitine palmitoyltransferase 1B)
- CPT2 (carnitine palmitoyltransferase 2)
- DGAT1 (diacylglycerol O-acyltransferase 1)
- DGAT2 (diacylglycerol O-acyltransferase 2)
- LIPA (lipase A, lysosomal acid type)
- LIPC (lipase C, hepatic type)
- LIPE (lipase E, hormone sensitive type)
- LIPF (lipase F, gastric type)
- LIPG (lipase G, endothelial type)
- LPL (lipoprotein lipase)
- MGLL (monoglyceride lipase)
- MOGAT1 (monoacylglycerol O-acyltransferase 1)
- MOGAT2 (monoacylglycerol O-acyltransferase 2)
- MOGAT3 (monoacylglycerol O-acyltransferase 3)
- MTTP (microsomal triglyceride transfer protein)
- P4HB (prolyl 4-hydroxylase subunit beta)
- PLB1 (phospholipase B1)
- PNLIP (pancreatic lipase)
- PNLIPRP1 (pancreatic lipase related protein 1)
- PNLIPRP2 (pancreatic lipase related protein 2 (gene/pseudogene))
- PNPLA3 (patatin like domain 3, 1-acylglycerol-3-phosphate O-acyltransferase)
- PNPLA4 (patatin like domain 4, phospholipase and triacylglycerol lipase)
- SLC27A1 (solute carrier family 27 member 1)

Set: TG(24:0/20:2n6/18:1(11Z))
Link: http://www.hmdb.ca/metabolites/HMDB47416
